# Pigment deposition in the trabecular meshwork

Organism: Homo sapiens
Source: Human Phenotype Ontology gene annotations

Accumulation of abnormal amounts of pigment within the trabecular meshwork.

Genes with this phenotype in their diseases (1):
- LOXL1 (lysyl oxidase like 1): exfoliation syndrome (OMIM:177650)

Identifier: HP:0012631
Parent terms: is a Abnormal trabecular meshwork morphology
